5HT3 type receptor mediated signaling pathway
Homo sapiens, Harmonizome dataset PANTHER Pathways

Link: http://www.pantherdb.org/pathway/pathDetail.do?clsAccession=P04375
Set type: pathway
Association: protein-pathway associations from curated pathways
Measurement: association by literature curation

Genes (13):
KCNK3, KCNK9, SLC18A1, SLC18A2, SLC6A4, SNAP23, SNAP25, SNAP29, STX3, VAMP1, VAMP2, VAMP3, VAMP8
